Arvanil
Homo sapiens, DSigDB

Evidence: PubChem bioassay activity

Targets (4):
- ALDH1A1 (aldehyde dehydrogenase 1 family member A1): Potency 25.1189 uM
- HPGD (15-hydroxyprostaglandin dehydrogenase): Potency 31.6228 uM
- STK33 (serine/threonine kinase 33)
- VDR (vitamin D receptor): Potency 44.6684 uM; Potency 50.1187 uM
